Disease: partial central choroid dystrophy
Species: Rattus norvegicus
Database: Alliance of Genome Resources disease annotations
Identifier: DOID:9822
Synonyms: central areolar choroidal dystrophy; central areolar choroid dystrophy; partial central choroidal dystrophy
Parent terms: is a hereditary choroidal atrophy
Evidence codes: IEA electronic annotation

Associated genes (1):
- Prph2 (peripherin 2): implicated via orthology, IEA based on Prph2 (Mmu)
